Disease: apparent mineralocorticoid excess syndrome
Species: Rattus norvegicus
Database: Rat Genome Database disease ontology annotations
Description: A steroid inherited metabolic disorder characterized by decreased conversion of biologically active cortisol to inactive cortisone resulting in low aldosterone levels, metabolic alkalosis, hypernatremia, hypokalemia and early-onset severe hypertension that has material basis in homozygous or compound heterozygous mutation in the HSD11B2 gene on chromosome 16.
Identifier: DOID:4367
Synonyms: 11-beta-hydroxysteroid dehydrogenase deficiency type 2; AME; AME1; apparent mineralocorticoid excess; cortisol 11-beta-ketoreductase deficiency; HSD11B2-RELATED CONDITION
Parent terms: is a steroid inherited metabolic disorder; is a syndrome; is a adrenal gland hyperfunction
Evidence codes: ISO sequence orthology

Genes annotated directly (2):
- Hsd11b2 (hydroxysteroid 11-beta dehydrogenase 2): ISO from OMIM; ISO from ClinVar PMID:10523339; ISO from CTD PMID:11085685
- Prkar1a (protein kinase cAMP-dependent type I regulatory subunit alpha): ISO from CTD PMID:15521956
